# tau-protein kinase activity (GO:0050321)

Organism: Homo sapiens
Source: miEAA, GO Annotations indirect mature

microRNAs (525):
hsa-miR-6837-3p, hsa-miR-676-5p, hsa-miR-155-5p, hsa-miR-146a-5p, hsa-miR-519b-3p, hsa-miR-6506-5p, hsa-miR-3190-3p, hsa-miR-523-5p, hsa-miR-92a-1-5p, hsa-miR-33a-3p, hsa-miR-6768-3p, hsa-miR-195-5p, hsa-miR-8055, hsa-miR-3167, hsa-miR-6887-5p, hsa-miR-154-3p, hsa-miR-7106-5p, hsa-miR-190a-3p, hsa-miR-744-5p, hsa-miR-1228-3p, hsa-miR-300, hsa-miR-374a-5p, hsa-miR-500a-5p, hsa-miR-4632-5p, hsa-miR-197-3p,
hsa-miR-200b-3p, hsa-miR-4662a-5p, hsa-miR-4295, hsa-miR-331-3p, hsa-miR-190a-5p, hsa-miR-193b-3p, hsa-miR-335-3p, hsa-miR-5697, hsa-miR-549a-3p, hsa-miR-182-5p, hsa-miR-486-3p, hsa-miR-224-3p, hsa-miR-216a-3p, hsa-miR-490-5p, hsa-miR-615-3p, hsa-miR-3135a, hsa-miR-520d-5p, hsa-miR-124-5p, hsa-miR-199a-5p, hsa-miR-541-5p, hsa-miR-1262, hsa-miR-4777-5p, hsa-miR-513a-3p, hsa-miR-4524a-5p, hsa-miR-6821-5p,
hsa-miR-593-5p, hsa-miR-511-3p, hsa-miR-3675-3p, hsa-miR-6772-3p, hsa-miR-18a-5p, hsa-miR-526a-5p, hsa-miR-519a-3p, hsa-miR-3175, hsa-miR-6823-5p, hsa-miR-8063, hsa-miR-1305, hsa-miR-339-5p, hsa-miR-1208, hsa-miR-6880-5p, hsa-miR-7111-5p, hsa-miR-5685, hsa-miR-4268, hsa-miR-4763-5p, hsa-miR-1271-3p, hsa-miR-1255b-5p, hsa-miR-646, hsa-miR-4477b, hsa-miR-487a-3p, hsa-miR-656-3p, hsa-miR-5192,
hsa-miR-3672, hsa-miR-4701-3p, hsa-miR-138-1-3p, hsa-miR-518e-5p, hsa-miR-4723-5p, hsa-miR-520e-3p, hsa-miR-4661-3p, hsa-miR-578, hsa-miR-8071, hsa-miR-125a-3p, hsa-miR-423-5p, hsa-miR-6787-3p, hsa-miR-7162-3p, hsa-miR-6805-5p, hsa-miR-3184-5p, hsa-miR-513c-3p, hsa-miR-3613-5p, hsa-miR-6810-5p, hsa-miR-4638-3p, hsa-miR-377-3p, hsa-miR-1343-5p, hsa-miR-519a-5p, hsa-miR-4763-3p, hsa-miR-454-3p, hsa-miR-4767,
hsa-miR-637, hsa-miR-3162-3p, hsa-miR-3177-5p, hsa-miR-876-5p, hsa-miR-6753-5p, hsa-miR-16-5p, hsa-miR-30e-5p, hsa-miR-4716-5p, hsa-miR-5089-5p, hsa-miR-124-3p, hsa-miR-93-3p, hsa-miR-4252, hsa-miR-378a-5p, hsa-miR-6883-5p, hsa-miR-4311, hsa-miR-3685, hsa-miR-501-5p, hsa-miR-3679-3p, hsa-miR-5011-5p, hsa-miR-483-5p, hsa-miR-3666, hsa-miR-6783-3p, hsa-miR-34c-3p, hsa-miR-4646-5p, hsa-miR-4795-5p,
hsa-miR-128-3p, hsa-miR-2467-5p, hsa-miR-1277-5p, hsa-miR-4448, hsa-miR-574-5p, hsa-miR-7843-5p, hsa-miR-6779-5p, hsa-miR-24-3p, hsa-miR-30b-3p, hsa-miR-6756-5p, hsa-miR-3152-5p, hsa-miR-497-5p, hsa-miR-1290, hsa-miR-6821-3p, hsa-miR-139-5p, hsa-miR-5007-3p, hsa-miR-135a-5p, hsa-miR-6132, hsa-miR-4533, hsa-miR-5680, hsa-miR-4305, hsa-miR-6846-5p, hsa-miR-19a-3p, hsa-miR-6775-5p, hsa-miR-142-3p,
hsa-miR-369-3p, hsa-miR-1265, hsa-miR-6741-5p, hsa-miR-548c-3p, hsa-miR-450a-2-3p, hsa-miR-603, hsa-miR-183-5p, hsa-miR-6769b-5p, hsa-miR-3132, hsa-miR-29a-3p, hsa-miR-515-5p, hsa-miR-33a-5p, hsa-miR-380-3p, hsa-miR-4643, hsa-miR-942-5p, hsa-miR-1255a, hsa-miR-620, hsa-miR-8485, hsa-miR-519b-5p, hsa-miR-584-5p, hsa-miR-3960, hsa-miR-4683, hsa-miR-26a-5p, hsa-miR-4271, hsa-miR-4761-3p,
hsa-miR-4728-5p, hsa-miR-1910-5p, hsa-miR-503-5p, hsa-miR-30a-5p, hsa-miR-192-5p, hsa-miR-6838-5p, hsa-miR-6853-3p, hsa-miR-6735-5p, hsa-miR-149-5p, hsa-miR-6788-5p, hsa-miR-431-5p, hsa-miR-4753-3p, hsa-miR-4284, hsa-miR-939-5p, hsa-miR-27b-5p, hsa-miR-298, hsa-miR-4320, hsa-miR-519c-5p, hsa-miR-363-5p, hsa-miR-409-3p, hsa-miR-411-5p, hsa-miR-4781-3p, hsa-miR-548e-5p, hsa-miR-3688-3p, hsa-let-7f-2-3p,
hsa-miR-329-3p, hsa-miR-181a-2-3p, hsa-miR-6892-5p, hsa-miR-1276, hsa-miR-3681-3p, hsa-miR-224-5p, hsa-miR-5196-3p, hsa-miR-550a-5p, hsa-miR-7108-3p, hsa-miR-372-3p, hsa-miR-7515, hsa-miR-675-3p, hsa-miR-6857-5p, hsa-miR-640, hsa-miR-320a-3p, hsa-miR-8065, hsa-miR-4632-3p, hsa-miR-424-5p, hsa-miR-148b-3p, hsa-miR-4467, hsa-miR-5010-5p, hsa-miR-15b-5p, hsa-miR-7151-5p, hsa-miR-5093, hsa-miR-8064,
hsa-miR-3145-3p, hsa-miR-1303, hsa-miR-567, hsa-miR-193b-5p, hsa-miR-500a-3p, hsa-let-7b-5p, hsa-miR-625-5p, hsa-miR-6867-5p, hsa-miR-1247-3p, hsa-miR-520c-3p, hsa-miR-1206, hsa-miR-548g-5p, hsa-miR-6844, hsa-miR-26a-1-3p, hsa-miR-652-3p, hsa-let-7c-5p, hsa-miR-5580-3p, hsa-miR-548aw, hsa-miR-335-5p, hsa-miR-6879-5p, hsa-miR-130b-3p, hsa-miR-30c-2-3p, hsa-miR-374b-3p, hsa-miR-5695, hsa-miR-143-5p,
hsa-miR-212-5p, hsa-miR-1185-2-3p, hsa-miR-602, hsa-miR-6795-5p, hsa-miR-525-5p, hsa-miR-3157-5p, hsa-miR-522-5p, hsa-miR-1-5p, hsa-miR-588, hsa-miR-6856-5p, hsa-miR-93-5p, hsa-miR-580-5p, hsa-miR-5585-3p, hsa-miR-548aj-5p, hsa-miR-1273h-5p, hsa-miR-3202, hsa-miR-6077, hsa-miR-3689c, hsa-miR-130a-3p, hsa-miR-4511, hsa-miR-519e-5p, hsa-miR-149-3p, hsa-miR-18b-5p, hsa-miR-550b-2-5p, hsa-miR-297,
hsa-miR-30a-3p, hsa-miR-137-3p, hsa-miR-6836-5p, hsa-miR-425-5p, hsa-miR-769-5p, hsa-miR-99b-5p, hsa-miR-8072, hsa-miR-340-5p, hsa-miR-506-3p, hsa-miR-4745-3p, hsa-miR-4789-3p, hsa-miR-455-3p, hsa-miR-4644, hsa-miR-3677-5p, hsa-miR-1289, hsa-miR-4690-3p, hsa-miR-3141, hsa-miR-6736-5p, hsa-let-7b-3p, hsa-miR-6727-5p, hsa-miR-6083, hsa-miR-2355-5p, hsa-miR-4722-5p, hsa-miR-185-5p, hsa-miR-4285,
hsa-miR-4731-5p, hsa-miR-302c-3p, hsa-miR-4779, hsa-miR-4657, hsa-miR-3934-5p, hsa-miR-5589-5p, hsa-miR-96-5p, hsa-miR-4701-5p, hsa-miR-524-5p, hsa-miR-4436b-3p, hsa-miR-3658, hsa-miR-6870-5p, hsa-miR-6504-3p, hsa-miR-3616-5p, hsa-miR-5090, hsa-miR-3149, hsa-miR-6716-5p, hsa-miR-346, hsa-miR-6780b-5p, hsa-miR-6507-5p, hsa-miR-203a-3p, hsa-miR-6790-3p, hsa-miR-6832-3p, hsa-miR-7106-3p, hsa-miR-26b-5p,
hsa-miR-6864-3p, hsa-miR-27a-3p, hsa-miR-4735-3p, hsa-miR-466, hsa-miR-1293, hsa-miR-3165, hsa-miR-6825-5p, hsa-miR-6774-5p, hsa-miR-6742-3p, hsa-miR-455-5p, hsa-miR-16-2-3p, hsa-miR-4476, hsa-miR-520a-3p, hsa-miR-1909-3p, hsa-miR-520b-3p, hsa-miR-4483, hsa-miR-302e, hsa-miR-4753-5p, hsa-miR-584-3p, hsa-miR-2110, hsa-miR-550a-3-5p, hsa-miR-3622a-3p, hsa-miR-195-3p, hsa-miR-2392, hsa-miR-299-3p,
hsa-miR-520d-3p, hsa-miR-518f-5p, hsa-miR-379-3p, hsa-miR-6878-5p, hsa-miR-632, hsa-miR-3622b-3p, hsa-miR-616-5p, hsa-miR-3200-5p, hsa-miR-639, hsa-miR-451b, hsa-miR-6778-3p, hsa-miR-27b-3p, hsa-miR-30c-1-3p, hsa-miR-126-3p, hsa-miR-223-5p, hsa-miR-4665-5p, hsa-miR-625-3p, hsa-miR-4698, hsa-miR-99b-3p, hsa-miR-519c-3p, hsa-miR-3150a-3p, hsa-miR-3944-5p, hsa-miR-144-3p, hsa-miR-1297, hsa-miR-548f-5p,
hsa-miR-373-3p, hsa-miR-6856-3p, hsa-miR-3924, hsa-miR-4465, hsa-miR-520c-5p, hsa-miR-522-3p, hsa-miR-410-3p, hsa-miR-3941, hsa-miR-3606-3p, hsa-miR-9-5p, hsa-miR-3690, hsa-let-7g-3p, hsa-miR-6731-5p, hsa-miR-4489, hsa-miR-6876-5p, hsa-miR-6780a-5p, hsa-miR-1538, hsa-miR-145-5p, hsa-miR-582-5p, hsa-miR-520a-5p, hsa-miR-512-3p, hsa-miR-6763-5p, hsa-miR-6760-3p, hsa-miR-6765-3p, hsa-miR-4495,
hsa-miR-19b-3p, hsa-miR-887-5p, hsa-miR-1246, hsa-miR-552-3p, hsa-miR-548at-5p, hsa-miR-4286, hsa-miR-129-5p, hsa-miR-3189-3p, hsa-miR-6789-3p, hsa-miR-1207-5p, hsa-miR-3133, hsa-miR-197-5p, hsa-miR-6833-5p, hsa-miR-5001-3p, hsa-miR-4649-3p, hsa-miR-148a-3p, hsa-miR-4306, hsa-miR-6766-5p, hsa-miR-6745, hsa-miR-4725-3p, hsa-miR-607, hsa-miR-877-3p, hsa-miR-301b-3p, hsa-miR-4525, hsa-miR-6852-5p,
hsa-miR-561-3p, hsa-miR-1468-3p, hsa-miR-2113, hsa-miR-619-5p, hsa-miR-99a-5p, hsa-miR-764, hsa-miR-138-5p, hsa-miR-362-3p, hsa-miR-1343-3p, hsa-miR-3689a-3p, hsa-miR-1185-1-3p, hsa-miR-98-3p, hsa-miR-548x-5p, hsa-miR-8085, hsa-miR-590-3p, hsa-miR-15a-5p, hsa-miR-4789-5p, hsa-miR-129-1-3p, hsa-miR-939-3p, hsa-miR-6721-5p, hsa-miR-6785-5p, hsa-miR-484, hsa-miR-7856-5p, hsa-miR-1244, hsa-miR-6769a-5p,
hsa-miR-1298-5p, hsa-miR-4475, hsa-miR-3065-3p, hsa-miR-3908, hsa-miR-5692b, hsa-miR-1275, hsa-miR-383-3p, hsa-miR-29a-5p, hsa-miR-181a-3p, hsa-miR-1229-5p, hsa-miR-6894-3p, hsa-miR-92a-3p, hsa-miR-1271-5p, hsa-miR-106b-5p, hsa-miR-30b-5p, hsa-miR-29b-3p, hsa-miR-6836-3p, hsa-miR-30e-3p, hsa-miR-4455, hsa-miR-101-3p, hsa-miR-302b-3p, hsa-miR-324-5p, hsa-miR-409-5p, hsa-miR-519d-5p, hsa-miR-342-3p,
hsa-miR-3613-3p, hsa-miR-302d-3p, hsa-miR-6781-3p, hsa-miR-4433b-5p, hsa-miR-4508, hsa-miR-17-3p, hsa-miR-411-3p, hsa-miR-3689b-3p, hsa-let-7a-3p, hsa-let-7f-1-3p, hsa-miR-30d-3p, hsa-miR-4491, hsa-miR-374b-5p, hsa-miR-2682-3p, hsa-miR-4668-5p, hsa-miR-4684-5p, hsa-miR-573, hsa-miR-4793-5p, hsa-miR-4524b-5p, hsa-miR-215-5p, hsa-miR-5698, hsa-miR-6848-5p, hsa-miR-302a-3p, hsa-miR-1283, hsa-miR-1270,
hsa-miR-6722-3p, hsa-miR-6807-5p, hsa-miR-204-3p, hsa-let-7a-2-3p, hsa-miR-7151-3p, hsa-miR-518d-5p, hsa-miR-144-5p, hsa-miR-6758-5p, hsa-miR-127-5p, hsa-miR-6884-3p, hsa-miR-765, hsa-miR-5692c, hsa-miR-301a-3p, hsa-miR-328-5p, hsa-miR-5683, hsa-miR-30d-5p, hsa-miR-6832-5p, hsa-miR-1827, hsa-miR-200c-3p, hsa-miR-296-3p, hsa-miR-30c-5p, hsa-miR-5692a, hsa-miR-892c-5p, hsa-miR-942-3p, hsa-miR-6747-3p
